Set: abnormal phrenic nerve morphology
Species: Mus musculus (genes given as human orthologs)
Database: Harmonizome dataset MPO Gene-Phenotype Associations
Description: any structural anomaly of motor, sensory and sympathetic neuron axons that project to the diaphragm and other tissues (Mammalian Phenotype Ontology, MP_0001078)
Link: http://www.informatics.jax.org/searches/Phat.cgi?id=MP:0001078
Set type: phenotype
Association: gene-phenotype associations from phenotyping studies of knockout mice
Measurement: association by various assays depending on phenotype

Genes (19):
BAX, CACNA1S, CHAT, CHRNG, CLIP3, CLP1, ECEL1, EDNRB, ERBB2, LMNB1, LRP4, MYCBP2, NRG1, POU3F1, SCARB2, SLC5A3, TBCE, UNC5C, VEGFA
